# stalled replication fork localization to nuclear periphery

Organism: Aspergillus nidulans FGSC A4
Source: Gene Ontology annotations
Aspect: biological process
Evidence codes: IEA electronic annotation

A cellular localization process where a DNA replication fork that has stalled is signaled to relocate and anchor to the nuclear periphery for the time necessary to complete recombination-dependent replication.

Genes annotated directly (2):
- ANIA_01237 (recombinase RAD51): involved in, IEA
- ANIA_03619 (MRX complex DNA-binding subunit): involved in, IEA

Identifier: GO:0120290
Synonyms: stalled replication fork localization to nuclear periphery involved in replication fork processing
Parent terms: is a cellular localization; part of replication fork processing
